Set: XMD16-144
Species: Homo sapiens
Database: KEA3, KinomeScan library
Content: kinases bound by a drug in KINOMEscan assays

Kinases bound (160):
AAK1, ABL1, ABL2, ACVR1, ACVR2B, AMPK, ANKK1, AURKA, AURKB, AURKC, AXL, BLK, BMP2K, BMPR1B, BRSK1, BRSK2, BTK, CAMK1, CAMK2A, CAMK2B, CAMK2G, CAMKK2, CASK, CDK7, CHEK1,
CLK1, CLK2, CSF1R, CSNK1A1, CSNK1G3, DAPK3, DCLK1, DCLK2, DCLK3, DDR1, DDR2, DMPK, DSTYK, DYRK2, EGFR, EPHA3, EPHB6, ERK3, FGFR1, FGFR2, FGFR3, FGFR4, FGR, FLT3, FRK,
FYN, GAK, HCK, HUNK, IRAK1, IRAK3, JAK1, JAK2, JAK3, KC1G1, KIT, KKCC1, KPCD1, KPCD2, KPCD3, LCK, LRRK2, M3K12, M3K13, M3K2, M4K1, M4K3, MAP3K19, MAP3K3, MAP3K7,
MAP4K2, MAP4K4, MAPK7, MARK1, MARK2, MARK3, MARK4, MELK, MERTK, MET, MINK1, MKNK1, MKNK2, MP2K5, MST1, MYLK2, NIM1K, NLK, NTRK1, NTRK2, NTRK3, NUAK1, NUAK2, OSR1, PAK3,
PAK5, PGFRB, PHKG2, PI42C, PIK3CA, PIK3CB, PIK3CD, PIK3CG, PIP4K2B, PIP5K1A, PIP5K1C, PKNB, PLK1, PLK2, PLK4, PTK2, PTK6, RET, RIOK1, RIOK3, RIPK1, RIPK2, RIPK4, ROCK1, ROS1,
RPS6KA1, RPS6KA2, RPS6KA3, RPS6KA6, SBK1, SBK3, SIK1, SIK2, SIK3, SLK, SRC, SRPK1, STK10, STK16, STK26, STK3, STK33, SYK, TAOK1, TAOK2, TAOK3, TEK, TGFBR1, TIE1, TNIK,
TNK1, TNK2, TNNI3K, TTK, TXK, TYK2, ULK1, ULK2, ULK3, YES1
